rectum adenocarcinoma
Homo sapiens, Rat Genome Database disease ontology annotations

A rectum cancer that derives from epithelial cells of glandular origin.

Identifier: DOID:1996
Synonyms: rectal adenocarcinoma
Parent terms: is a colorectal adenocarcinoma; is a large intestine adenocarcinoma; is a Rectum Carcinoma
Evidence codes: HEP high-throughput expression pattern; IAGP association of genotype and phenotype; IEP expression pattern

Genes annotated directly (10):
- APC (APC regulator of Wnt signaling pathway): IAGP from ClinVar PMID:25741868
- BIRC2 (baculoviral IAP repeat containing 2): disease progression, HEP PMID:31964418
- BIRC3 (baculoviral IAP repeat containing 3): ameliorates, HEP PMID:31964418
- CHD4 (chromodomain helicase DNA binding protein 4): HEP PMID:28486105
- EEF2 (eukaryotic translation elongation factor 2): IEP PMID:19360331
- KDM6A (lysine demethylase 6A): exacerbates, IEP PMID:33174323
- SLC7A5 (solute carrier family 7 member 5): treatment, IEP PMID:21036745
- STAT3 (signal transducer and activator of transcription 3): IAGP PMID:22121102
- STAT4 (signal transducer and activator of transcription 4): IAGP PMID:22121102
- STAT6 (signal transducer and activator of transcription 6): IAGP PMID:22121102
